microRNA set: homeostatic process (GO:0042592)
Species: Homo sapiens
Database: miEAA, GO Annotations indirect mature

microRNAs (262):
hsa-let-7e-5p, hsa-miR-1-3p, hsa-miR-100-5p, hsa-miR-1207-5p, hsa-miR-122-5p, hsa-miR-1228-3p, hsa-miR-1233-5p, hsa-miR-1236-3p, hsa-miR-1238-5p, hsa-miR-1245a, hsa-miR-1245b-5p, hsa-miR-1251-5p, hsa-miR-1252-3p, hsa-miR-125a-3p, hsa-miR-125b-5p, hsa-miR-1264, hsa-miR-127-5p, hsa-miR-1271-5p, hsa-miR-1273h-5p, hsa-miR-1277-5p, hsa-miR-1289, hsa-miR-1296-3p, hsa-miR-1297, hsa-miR-1301-3p, hsa-miR-1305,
hsa-miR-139-5p, hsa-miR-143-5p, hsa-miR-1468-3p, hsa-miR-149-3p, hsa-miR-150-5p, hsa-miR-182-5p, hsa-miR-185-5p, hsa-miR-18b-3p, hsa-miR-1909-3p, hsa-miR-190a-3p, hsa-miR-1911-3p, hsa-miR-192-5p, hsa-miR-19a-3p, hsa-miR-19b-3p, hsa-miR-208a-5p, hsa-miR-208b-5p, hsa-miR-2116-3p, hsa-miR-215-5p, hsa-miR-218-5p, hsa-miR-219a-1-3p, hsa-miR-223-5p, hsa-miR-23a-5p, hsa-miR-23b-3p, hsa-miR-23b-5p, hsa-miR-2681-5p,
hsa-miR-2682-3p, hsa-miR-26a-5p, hsa-miR-26b-5p, hsa-miR-27b-3p, hsa-miR-302c-5p, hsa-miR-30b-3p, hsa-miR-3135b, hsa-miR-3142, hsa-miR-3143, hsa-miR-3150b-3p, hsa-miR-3157-3p, hsa-miR-3183, hsa-miR-3198, hsa-miR-324-3p, hsa-miR-325, hsa-miR-329-3p, hsa-miR-335-3p, hsa-miR-335-5p, hsa-miR-338-5p, hsa-miR-33a-3p, hsa-miR-362-3p, hsa-miR-3652, hsa-miR-3663-5p, hsa-miR-3681-5p, hsa-miR-3689a-3p,
hsa-miR-3689b-3p, hsa-miR-3689c, hsa-miR-3689d, hsa-miR-3691-5p, hsa-miR-3714, hsa-miR-371a-5p, hsa-miR-371b-5p, hsa-miR-372-5p, hsa-miR-373-5p, hsa-miR-376c-3p, hsa-miR-378a-5p, hsa-miR-378j, hsa-miR-3922-5p, hsa-miR-3927-5p, hsa-miR-3934-5p, hsa-miR-3941, hsa-miR-409-3p, hsa-miR-4264, hsa-miR-4268, hsa-miR-4294, hsa-miR-4300, hsa-miR-4309, hsa-miR-4323, hsa-miR-4328, hsa-miR-4421,
hsa-miR-4430, hsa-miR-4433b-3p, hsa-miR-4465, hsa-miR-4481, hsa-miR-4482-3p, hsa-miR-4517, hsa-miR-4534, hsa-miR-454-5p, hsa-miR-4632-3p, hsa-miR-4635, hsa-miR-4641, hsa-miR-4643, hsa-miR-4658, hsa-miR-466, hsa-miR-4684-5p, hsa-miR-4685-5p, hsa-miR-4688, hsa-miR-4689, hsa-miR-4695-3p, hsa-miR-4698, hsa-miR-4700-3p, hsa-miR-4710, hsa-miR-4713-5p, hsa-miR-4722-5p, hsa-miR-4723-3p,
hsa-miR-4727-3p, hsa-miR-4728-5p, hsa-miR-4733-3p, hsa-miR-4736, hsa-miR-4745-5p, hsa-miR-4747-5p, hsa-miR-4758-5p, hsa-miR-4763-3p, hsa-miR-4764-5p, hsa-miR-4765, hsa-miR-4768-5p, hsa-miR-4784, hsa-miR-4786-3p, hsa-miR-4789-3p, hsa-miR-4789-5p, hsa-miR-4797-3p, hsa-miR-486-3p, hsa-miR-5011-5p, hsa-miR-504-3p, hsa-miR-511-3p, hsa-miR-517-5p, hsa-miR-5193, hsa-miR-5196-5p, hsa-miR-5197-5p, hsa-miR-532-3p,
hsa-miR-543, hsa-miR-548aa, hsa-miR-548aj-5p, hsa-miR-548ap-3p, hsa-miR-548aw, hsa-miR-548f-5p, hsa-miR-548g-5p, hsa-miR-548t-3p, hsa-miR-548x-5p, hsa-miR-552-5p, hsa-miR-5580-3p, hsa-miR-5586-3p, hsa-miR-5591-5p, hsa-miR-5680, hsa-miR-5681b, hsa-miR-5693, hsa-miR-5698, hsa-miR-5699-3p, hsa-miR-570-3p, hsa-miR-571, hsa-miR-574-5p, hsa-miR-601, hsa-miR-603, hsa-miR-6090, hsa-miR-6131,
hsa-miR-6134, hsa-miR-616-5p, hsa-miR-617, hsa-miR-628-3p, hsa-miR-640, hsa-miR-6499-3p, hsa-miR-6504-3p, hsa-miR-6505-3p, hsa-miR-6507-3p, hsa-miR-6512-5p, hsa-miR-6513-3p, hsa-miR-6514-5p, hsa-miR-6515-3p, hsa-miR-653-5p, hsa-miR-660-3p, hsa-miR-6722-3p, hsa-miR-6726-5p, hsa-miR-6729-3p, hsa-miR-6740-3p, hsa-miR-6743-5p, hsa-miR-6747-3p, hsa-miR-6748-3p, hsa-miR-676-5p, hsa-miR-6769b-3p, hsa-miR-6778-5p,
hsa-miR-6779-5p, hsa-miR-6780a-5p, hsa-miR-6781-3p, hsa-miR-6785-5p, hsa-miR-6790-3p, hsa-miR-6790-5p, hsa-miR-6799-5p, hsa-miR-6808-5p, hsa-miR-6809-3p, hsa-miR-6812-3p, hsa-miR-6815-5p, hsa-miR-6817-3p, hsa-miR-6819-3p, hsa-miR-6821-3p, hsa-miR-6826-5p, hsa-miR-6827-5p, hsa-miR-6833-3p, hsa-miR-6837-5p, hsa-miR-6839-5p, hsa-miR-6843-3p, hsa-miR-6848-3p, hsa-miR-6849-5p, hsa-miR-6851-5p, hsa-miR-6858-5p, hsa-miR-6865-5p,
hsa-miR-6867-5p, hsa-miR-6871-5p, hsa-miR-6873-3p, hsa-miR-6877-3p, hsa-miR-6879-5p, hsa-miR-6883-5p, hsa-miR-6886-5p, hsa-miR-6893-5p, hsa-miR-7106-5p, hsa-miR-7110-3p, hsa-miR-7113-5p, hsa-miR-7150, hsa-miR-7151-3p, hsa-miR-759, hsa-miR-764, hsa-miR-765, hsa-miR-769-5p, hsa-miR-7843-3p, hsa-miR-7854-3p, hsa-miR-802, hsa-miR-8079, hsa-miR-8082, hsa-miR-8485, hsa-miR-873-5p, hsa-miR-874-3p,
hsa-miR-891b, hsa-miR-892c-3p, hsa-miR-892c-5p, hsa-miR-9-3p, hsa-miR-920, hsa-miR-93-5p, hsa-miR-935, hsa-miR-936, hsa-miR-940, hsa-miR-942-5p, hsa-miR-9500, hsa-miR-96-5p
